# retrograde vesicle-mediated transport, Golgi to endoplasmic reticulum

Organism: Xenopus tropicalis
Source: Gene Ontology annotations
Aspect: biological process
Evidence codes: IBA biological aspect of ancestor; IEA electronic annotation; ISS sequence or structural similarity

The directed movement of substances from the Golgi back to the endoplasmic reticulum, mediated by vesicles bearing specific protein coats such as COPI or COG.

Genes annotated directly (4):
- kdelr3 (KDEL endoplasmic reticulum protein retention receptor 3): acts upstream of or within, ISS
- kdelr2 (KDEL endoplasmic reticulum protein retention receptor 2): acts upstream of or within, ISS
- kdelr1 (KDEL endoplasmic reticulum protein retention receptor 1): acts upstream of or within, ISS
- cope (COPI coat complex subunit epsilon): acts upstream of or within, IEA

Genes annotated directly: acts upstream of or within, IEA | involved in, IBA (8):
- arcn1 (archain 1)
- bnip1 (BCL2/adenovirus E1B 19kDa interacting protein 1)
- copz1 (COPI coat complex subunit zeta 1)
- copz2 (COPI coat complex subunit zeta 2)
- nbas (NBAS subunit of NRZ tethering complex)
- rint1 (RAD50 interactor 1)
- sec22b (SEC22 homolog B, vesicle trafficking protein)
- tmem115 (transmembrane protein 115)

Genes annotated directly: involved in, IBA (17):
golph3l, cog4, stx18, ergic2, ergic1, atp9a, copb2, bicd2, copa, ergic3, cog7, gbf1, atp9b, golph3, use1, scfd1, rer1

Identifier: GO:0006890
Synonyms: cis-Golgi to rough endoplasmic reticulum transport; cis-Golgi to rough endoplasmic reticulum vesicle-mediated transport; cis-Golgi to rough ER transport; cis-Golgi to rough ER vesicle-mediated transport; retrograde (Golgi to ER) transport; retrograde transport, Golgi to endoplasmic reticulum
Parent terms: is a Golgi vesicle transport
